Organism: Homo sapiens
Source: miEAA, NPInter precursor

microRNAs (1):
hsa-mir-210

microRNA set: DKFZp434F1720
